# LIN28B (lin-28 RNA binding posttranscriptional regulator B)

Organism: Homo sapiens
Source: ChEA3 tissue library, lung
Content: genes co-expressed with the factor in samples of this tissue

Co-expressed genes (300):
GAGE2A RP11-364B14.3 GAGE12F GAGE12G RFPL4B PEX12P1 RP13-278H16.2 NR2E1 CDH10 TDRD12 RP11-243J16.8 IGF2BP1 CTD-2127O16.2 RP11-30H9.1 RP11-116O11.2 MAGEA4 SOHLH2 PASD1 DPPA2 UBA2 HNRNPUL1 BTBD3 SLC10A4 FGFBP3 SERF1AP1
H2AB3 ZNF280A NKX2-6 AC021876.4 FAM9C PYDC2 RARRES2P8 INA PRAME SOX3 AK4P3 ATP5F1B LSM14A GAGE1 TP53 CSE1L PRTG TEX11 NF1P8 NRAS ANKRD33B RPL30P16 KIF4A TPX2 ECT2
MAP2 CKAP2 CKAP5 MAGEA5P B4GALT6 RP11-291O7.1 R3HDM1 FIGN ARHGAP11A TYMS GAGE2E ANKRD30A CTAG1A ELOBP2 CDC25A CTAG1B RHOXF2 POU3F2 RP11-834C11.12 MAPK6 SMG9 AP000647.3 ATXN3L LDHB RP11-530A18.1
RAB39A XPO5 SUSD5 NCAPG WDR62 HOXC8 ABCB10P4 TPTE CCNA2 SALL3 DICER1 AIG1P1 SLC7A3 ESPL1 RP11-173M1.5 GS1-600G8.4 CT45A7 RFWD3 SCML2 PCLO GLDC NKX2-4 GXYLT1 CCNYL1 KPNA2
TWF1 CT45A6 SENP1 MAPRE1 RUMY2 CDH6 DNA2 KIF23 NPM1 TTK BUB1B IPO5 SLC25A13 FBL KPNB1 SMC2 PNMA8A ANAPC1 NKX3-2 KIF11 RP11-811I15.1 SLC39A10 MAGEA9 HTR1B WNK3
HAUS6 ELOVL2 AXL LHX2 HMMR RACGAP1 TCP1 DNM1L FBXO17 PRDM13 LL22NC03-30E12.10 H2AB2 RP11-551G24.2 SPDL1 CEP55 CT45A1 HACD3 CBX5 MAGEA12 MYEF2 RP11-415I12.2 CKAP2L MICB PSMD8 AC104131.1
MCM6 PKN3 SASS6 KNL1 CS MAGEA1 RPAP3 LVRN RIPPLY2 ZBTB39 NIPA1 DARS2 PAK4 ERCC6L HMGA2 HSPD1 TOPBP1 GINS1 BUB1 TUBB4BP3 ASIP GREB1L NEMP1 SCD MCM10
GRAMD4P8 KIF21A HOXC6 DLX1 GSK3A NONO MSH6 GMPS SEH1L TRIM71 BCORL1 VN1R81P SMC3 ST13P20 MAGEA10 NXPH1 TMEM74 GAGE12J COL11A1 CPSF2 SEMA3E SAMD4B ZWILCH NFYAP1 OLA1
AC010975.2 GCNT2P1 DSCR4 ATAD2 CCT2 ERF HLTF NAP1L1 CES1P2 FGD1 ZNF849P PHC1P1 ATP8A2P1 ZNF569 HDAC2 FAM81A CCNB2 BAZ1B NCAPD2 CCT8 RP11-501C14.7 POLR2D SHCBP1 DHFR MCM4
MCM7 ZNF607 GAS2L3 CTNNA2 LINGO1 SUPT5H DTL PAICS TIMELESS NUP153 URI1 TOMM40 PPP1CC PAF1 ZNF507 MRPS35 GJC1 CDC7 GTF3C3 MAGEA2 COLGALT2 MTFR1 TOP2A GTSE1 KIF18A
TOMM22P6 RUMY3 KIAA1549L ADD2 YES1 BNIP3P42 KIF14 CBX1 PLAGL2 EXO1 SNAP91 HIC2 TICRR FBXO43 KIF15 POPDC1 ERCC2 NBPF4 BLM SNX18P7 RP11-688H10.1 FBXO5 ESCO2 CAPRIN1 KCNG3
PIGCP1 WDR76 MPP2 TCF24 DNMT3B SMS CSAG1 DEPDC1B CENPE QRSL1 ELFN1 MASTL XTBD1 C18orf54 ZNF730 VGLL2 TET1 PRC1 MACROH2A2 GGH TBX20 RPL6 TMPO HSPA4 ZDBF2
